MP_INCREASED_AMINO_ACID_BETAINE_LEVEL
Mus musculus, MSigDB 2026.2.Mm, Mammalian Phenotype Ontology

greater than the normal amount of the amino acid-derived zwitterion in which the ammonium nitrogen carries methyl substituents and bears no hydrogen atoms

Exact source: MP:0021133

Members (12):
Acadl, Acadvl, Hadha, Acadm, Slc43a2, Bhmt, Slc52a3, Ndufs4, Slc25a32, Sucla2, Nadk2, Mmut
